# tuberculoid leprosy

Organism: Mus musculus
Source: Alliance of Genome Resources disease annotations
Evidence codes: IEA electronic annotation

A leprosy that results in one erythematous large plaque with well-defined borders that are elevated and that slope down into an atrophic center.

Associated genes (2):
- Il17a (interleukin 17A): marker via orthology, IEA based on IL17A (Hsa)
- Tap2 (transporter 2, ATP-binding cassette, sub-family B (MDR/TAP)): implicated via orthology, IEA based on TAP2 (Hsa)

Identifier: DOID:1025
Synonyms: macular leprosies; Macular Leprosy; Neural Leprosies; Neural Leprosy; smooth leprosy; tuberculoid leprosies
Parent terms: is a Paucibacillary Leprosy
